GO term: high-affinity ferrous iron transmembrane transporter activity
Species: Saccharomyces cerevisiae S288C
Database: Gene Ontology annotations
Description: Enables the transfer of ferrous iron (Fe(II) or Fe2+) ions from one side of a membrane to the other. In high-affinity transport the transporter is able to bind the solute even if it is only present at very low concentrations.
Identifier: GO:0061840
Synonyms: high affinity ferrous uptake transmembrane transporter activity; high-affinity ferrous iron uptake transmembrane transporter activity
Parent terms: is a ferrous iron transmembrane transporter activity
Aspect: molecular function
Evidence codes: IDA direct assay

Complexes and other annotated entities (1):
- FET5-FTH1 high affinity iron exporter complex: enables, IDA PMID:9413439
